# depletion of mitochondrial dna in muscle tissue

Organism: Homo sapiens
Source: Harmonizome dataset HPO Gene-Disease Associations
Set type: phenotype
Association: gene-phenotype associations by mapping disease genes to disease phenotypes
Measurement: association by data aggregation

Genes (7):
- POLG (DNA polymerase gamma, catalytic subunit)
- POLG2 (DNA polymerase gamma 2, accessory subunit)
- RRM2B (ribonucleotide reductase regulatory TP53 inducible subunit M2B)
- SLC25A4 (solute carrier family 25 member 4)
- TK2 (thymidine kinase 2)
- TWNK (twinkle mtDNA helicase)
- TYMP (thymidine phosphorylase)

Link: http://compbio.charite.de/hpoweb/showterm?id=HP:0009141
